Organism: Homo sapiens
Source: miEAA, GO Annotations indirect mature

microRNAs (35):
- hsa-miR-1225-3p
- hsa-miR-1233-3p
- hsa-miR-124-3p
- hsa-miR-150-5p
- hsa-miR-2116-3p
- hsa-miR-3138
- hsa-miR-3165
- hsa-miR-3184-3p
- hsa-miR-3190-5p
- hsa-miR-335-5p
- hsa-miR-3622a-5p
- hsa-miR-3922-5p
- hsa-miR-3940-3p
- hsa-miR-4270
- hsa-miR-4423-3p
- hsa-miR-4435
- hsa-miR-4441
- hsa-miR-4487
- hsa-miR-4520-3p
- hsa-miR-4708-3p
- hsa-miR-4713-5p
- hsa-miR-4753-5p
- hsa-miR-4755-3p
- hsa-miR-486-5p
- hsa-miR-532-3p
- hsa-miR-5582-5p
- hsa-miR-6075
- hsa-miR-6730-5p
- hsa-miR-6754-5p
- hsa-miR-6806-5p
- hsa-miR-6850-3p
- hsa-miR-6880-5p
- hsa-miR-7113-5p
- hsa-miR-8071
- hsa-miR-92a-3p

microRNA set: microfibril binding (GO:0050436)
